Activation of PUMA and translocation to mitochondria
Homo sapiens, miEAA, miRPathDB Reactome mature

microRNAs (14):
hsa-miR-193a-5p, hsa-miR-205-5p, hsa-miR-21-5p, hsa-miR-222-3p, hsa-miR-223-3p, hsa-miR-24-3p, hsa-miR-29a-3p, hsa-miR-29b-3p, hsa-miR-29c-3p, hsa-miR-330-3p, hsa-miR-34a-5p, hsa-miR-4264, hsa-miR-5003-5p, hsa-miR-622
